# ZNF483 (zinc finger protein 483)

Organism: Homo sapiens
Source: ChEA3 tissue library, urinary
Content: genes co-expressed with the factor in samples of this tissue

Co-expressed genes (300):
ZNF382 ZNF70 ZNF829 HINFP MORN3 TAF8 TCEANC ZBTB8B MTO1 TSLIG3C ZBTB25 GFI1B ZNF766 ZNF557 CHST12 IRGQ ZNF674 ZNF716 ZNF445 FAM221A AGO3 P2RX5-TAX1BP3 FAM227A C5AR2 CRX
ZNF383 BCAS4 TLCD2 ADGRD2 OPRD1 TCEANC2 CA5A TRIM73 WDR31 AMD1P4 GABPB2 RP11-570L14.1 AP4S1 LINC02210 IZUMO2 BEND2 FRRS1L RPS6KA5 SCAND2P FLJ42102 SPATA21 CACNA1A RP11-286N22.8 ZBTB3 FCAR
C1orf167 STKLD1 ZBTB8A RP11-444E17.6 TRAPPC2 ZNF793 ZNF891 ZNF713 MTPAP ZNF8 NRDE2 SLC25A16 NT5DC3 RAD51D OPA3 IZUMO1 AP006285.1 AP006285.2 PDCD6IPP2 PAAF1 RP11-44F14.1 DRC8 LRIG2 PSPN ZNF169
CCL16 MDS2 TBC1D27P AC111200.2 RP11-77H9.1 RP11-1016B18.1 HAMP SPATA31C1 RP13-130D24.1 SSTR2 NOL9 PTGES3L DFFB TRIM72 GPR12 GTF2IP11 STMND1 A1BG EFCAB11 SLC60A2 TMEM192 SLC5A5 ZNF90P3 CTRC MAPKAPK5
RP5-859M6.1 SPRYD4 NKAP ZNF774 DZANK1 DNAJC5B GMEB1 RPP14 RBM28 FCRL2 PMCHL1 RP11-586D19.1 TSPAN10 ATP6V0A2 ART3 CTD-3006G17.2 AC074019.2 HEMK1 METTL2B KCNJ14 MTND2P12 AL353898.1 IBA57 RPS6P20 GEMIN6
ASB18 E2F3P2 PSMG4 DNAH2 SLC35E3 TYW5 MRPS17P1 EIF3EP2 LAT2 MPIG6B ORAI2 COX6B2 CA6 MPLKIP ZNF556 AP5S1 INPP5B SLC36A3 METTL21A IL40 C2orf81 RP11-266I3.1 ST3GAL2 AP1M1 DNAAF1
PRAM1 CCDC38 GOSR1 C17orf75 PRR27 ZNF431 RILPL1 XPNPEP3 PANO1 CNBD2 HMGB1P8 PCBD2 CABP4 DUSP28 AACS SLC19A4P PDE12 TOR1AIP2 LA16C-431H6.6 PLA2G2C AC105339.1 RNFT2 CFAP97D1 VTI1A FBXL20
IL12RB1 SCAI CEP43 CSF2RA DRAXIN MDM4 DNAL1 TRPC5 ZNF568 FBXL18 RP11-229P13.2 TLCD3B MPV17L ZIM3 CEACAM8 AL360294.1 AC083899.1 PCSK7 IDO2 SAG EXOSC6 DMC1 SPN RP5-961K14.2 TERB1
NLRP12 SETDB2 DAPK2 PBOV1 SAR1B OR1AB1P ZDHHC24 IARS2P1 BCL2L14 SVOP ABCB9 SH2D3A LRRD1 ANKLE2 CYP3A43 THAP6 ZNF273 COG8 NUP210L CASP16P RP11-226E21.4 LETM2 SLC24A4 KCNA7 AL354828.1
RP11-270M14.1 RP11-333E13.4 PRR23C BRDT CDHR4 TRMT10B YWHAQP5 TVP23C TNFRSF9 TMEM67 CCDC27 DAND5 USHBP1 WFDC8 DMBT1L1 GATD1 CIMIP5 PEX26 PIGL OR7D2 AC010287.1 RP11-820K3.3 MTND1P10 TBXA2R SIGLEC10
ZNF843 LRCH3 HOATZ RSPH10B2 BTBD18 ZNF419 KIR3DX1 YIPF4 ZNF554 UBXN2A RP4-701O16.5 TTLL10 SANBR AC156455.2 CBFA2T2 DHODH CYB561A3 P2RX4 PROSER3 SMG1P7 MTND4P30 CTD-2521M24.4 GPN2 ABHD1 HMGB1P39
MSS51 SPRED3 RASGRP3 TRIM41 MED28 TRUB2 ETF1P2 UQCRHL NANOG ZNF329 DNAJC24 LYRM7 MYCBPAP TMEM239 ESCO1 CLVS1 NLRC3 ZNF620 SLC13A5 METTL6 SMYD4 SLC27A5 FAM131A ARHGAP42P4 AC009967.3
